PYRAZINOIC ACID
Homo sapiens, Probes & Drugs

Targets (5):
- HCAR2 (hydroxycarboxylic acid receptor 2): biochemical pActivity 5.2
- KDM4E (lysine demethylase 4E): biochemical pActivity 4.5
- NAPRT (nicotinate phosphoribosyltransferase): biochemical pActivity 10.12
- FFP: biochemical pActivity 4.8
- FBXO3 (F-box protein 3): biochemical pActivity 4.75
